Organism: Canis lupus familiaris
Source: Gene Ontology annotations
Aspect: molecular function
Evidence codes: IBA biological aspect of ancestor; IEA electronic annotation

Genes annotated directly (4):
- SLC25A17 (solute carrier family 25 member 17): enables, IBA; IEA
- SLC25A47 (solute carrier family 25 member 47): enables, IEA
- SLC25A51 (solute carrier family 25 member 51): enables, IBA; IEA
- SLC25A53 (solute carrier family 25 member 53): enables, IBA; IEA

GO term: NAD transmembrane transporter activity
Enables the transfer of NAD from one side of a membrane to the other.
Identifier: GO:0051724
Synonyms: NAD (oxidized) transporter activity; NAD (reduced) transporter activity; NAD+ transporter activity; NADH transporter activity; nicotinamide adenine dinucleotide transmembrane transporter activity; oxidized NAD transporter activity
Parent terms: is a adenine nucleotide transmembrane transporter activity
